Organism: Homo sapiens
Source: Harmonizome dataset ChEA Transcription Factor Binding Site Profiles
Set type: transcription factor binding site profile
Association: gene-transcription factor binding site profile associations from low-throughput or high-throughput transcription factor functional studies
Measurement: association by data aggregation

Genes (1106):
AACS, ABCD3, ABCG2, ABHD11, ABHD15, ABLIM3, ABTB3, ACAA2, ACACA, ACAP2, ACBD6, ACHE, ACKR3, ACSL5, ACSM3, ADAM10, ADAM32, ADAMTS2, ADAMTS9, ADAMTSL2, ADAT2, ADCY8, ADGRA2, ADGRF1, ADGRL2,
ADI1, ADRA1A, ADRA1B, ADTRP, AGFG1, AGO2, AGPAT3, AGPAT5, AGTPBP1, AKAP12, AKAP19, AKAP8, AKR1B1, AKR1B10, AKR1B15, ALDH18A1, ALDH1A1, ALDH7A1, ALOXE3, ANGPTL1, ANGPTL5, ANKRD1, ANKRD20A8P, ANKRD28, ANKRD30A,
ANKRD50, APBB2, APCDD1, APOL3, APOL6, AQP1, AREL1, ARFGEF2, ARG2, ARHGEF26, ARID1B, ARIH2, ARL3, ARL4A, ARL4C, ARL9, ARMC3, ARMC7, ARRDC5, ASAP1-IT1, ASAP2, ASB4, ASXL2, ATAD2B, ATF1,
ATIC, ATOH8, ATP13A4, ATXN1, ATXN10, AZIN1, AZIN2, AZU1, B3GALT2, B4GALT1, B4GALT5, B9D1, BAIAP2L1, BANP, BARX1, BBS2, BCAS4, BCAT1, BCL6, BDKRB2, BLK, BMP3, BMP4, BMPER, BMPR1B,
BNC2, BOD1, BOD1L1, BOD1L2, BRINP1, BRINP2, BRINP3, BRIP1, BTBD2, BTG1, BTN3A1, BTNL3, BZW1P2, C11orf87, C15orf40, C17orf67, C1D, C2orf69, C5orf58, C8orf34, C8orf48, C9orf43, C9orf50, CACNA1C, CADPS,
CALB1, CALCB, CALCRL, CAMK1D, CAMK1G, CAND1, CBLN1, CBLN2, CBR4, CBS, CBX4, CBX8, CCDC122, CCDC138, CCDC171, CCDC178, CCDC181, CCDC93, CCER1, CCL4L1, CD109, CD163, CD320, CD34, CD48,
CD82, CD83, CD9, CDC14C, CDC42BPA, CDC42EP3, CDH11, CDH19, CDH8, CDHR3, CDIN1, CDK1, CDK20, CDK5RAP2, CDKN3, CDPF1, CEBPB, CELA1, CELF5, CEMIP2, CENPF, CEP112, CEP128, CEP57L1, CERS6,
CETP, CFAP300, CFAP73, CFAP95, CFDP1, CFHR2, CHD2, CHD9, CHEK2, CHML, CHRM3, CHRNA1, CHST3, CHST4, CHST9, CIBAR2, CIDEC, CIITA, CIMIP2C, CITED2, CLASP1, CLCA4, CLDN10, CLDN12, CLDN19,
CLDN8, CLEC16A, CLEC2L, CLIC5, CLLU1-AS1, CLP1, CLXN, CMAHP, CMTM8, CNGA3, CNOT6L, CNOT9, COL1A2, COL23A1, COL5A2, COPS8, CORIN, CPEB2, CPEB4, CPNE5, CPO, CPSF6, CR1L, CREG2, CROCC,
CRY1, CRYGN, CSGALNACT2, CSNK1E, CSNK1G3, CSRNP3, CST9L, CTAGE1, CTCFL, CTDSPL, CTNNB1, CTSD, CTTNBP2, CUX1, CXCL12, CXCL2, CXCR5, CXCR6, CYB5D2, CYP4F29P, CYP7B1, CYSLTR2, CYTH1, CYYR1, DACT1,
DAOA, DAP, DAP3, DAZL, DCHS2, DCT, DDAH1, DDC, DDHD1, DDX3X, DEFB115, DEGS2, DENND3, DENND4A, DGAT2, DGKH, DGLUCY, DIP2B, DIRAS2, DIRC3, DIS3L, DKK1, DKK3, DLEU7, DLG5,
DNAJC10, DNAJC24, DNAJC6, DNMT3L, DOCK5, DOK7, DPP10, DPYSL2, DRC11, DRC8, DSCR9, DSPP, DTNA, DUSP1, DUSP4, DUSP5, DYNLT1, DYSF, DZIP1, EBF1, EBF2, ECE1, EDDM3A, EDN1, EDN2,
EDNRA, EDNRB, EEIG1, EEPD1, EFNA5, EFR3A, EHF, EID1, EID3, EIF3H, EIF4E3, ELMO2, ELP3, ENPP2, ENPP4, ENTHD1, ENTPD6, ENTREP2, EPB41L2, EPHA2, EPHA4, EPRS1, EPS8, ERCC1, ERGIC1,
ESRRG, ETAA1, ETFBKMT, EXPH5, EZR, F13B, F3, FADS6, FAM13A, FAM157A, FAM161B, FAM177B, FAM216B, FAM234B, FAM30A, FAM50B, FAM53B, FAM91A1, FAN1, FAT3, FBXL18, FBXO11, FBXO16, FBXW12, FCRL2,
FEM1B, FGF12, FGF4, FGGY, FIGN, FIP1L1, FKBP8, FLRT2, FLRT3, FMC1, FMR1NB, FN1, FNBP1L, FOXB2, FOXD2, FOXI1, FOXO1, FOXP1, FOXQ1, FOXR1, FRY, FSHR, FSTL5, FUCA1, FZD6,
GADD45B, GALC, GALNT15, GARIN2, GARIN4, GAST, GATB, GCNT3, GDF6, GFRA2, GGACT, GGCX, GJD4, GK5, GLI2, GLIS3-AS1, GLRA3, GNB4, GNG7, GOLPH3, GOPC, GOSR2, GPAM, GPC6, GPM6A,
GPM6B, GPN2, GPR35, GRAMD2B, GRB10, GRHL2, GRIA1, GRIA2, GRIA3, GRID2, GRIK4, GSDMC, GSE1, GSN, GSS, GSTM3, GUCA1A, GUCA1C, GUCY2C, GUCY2D, GUCY2GP, GULP1, GYPC, H1-3, H2AC6,
H2BC8, H3-5, H4C8, HAAO, HACE1, HAND1, HAO1, HAS2, HAS2-AS1, HAUS3, HDAC8, HEATR3, HECTD1, HECTD2, HELT, HENMT1, HIP1, HIPK2, HLCS, HMGN2, HMHB1, HOGA1, HOXD1, HPCAL1, HPVC1,
HS6ST3, HSBP1, HSCB, HYDIN, IBSP, IFT52, IGFBP3, IKZF2, IL1RAPL2, IL36RN, ILDR2, INTS10, INTU, IPO5, IRF8, IRS2, IRX2-DT, IRX4, IRX5, IRX6, ISX, IYD, JADE1, JAG1, JCAD,
JOSD2, JPH2, JPH3, KAT14, KATNAL2, KCNC2, KCNG1, KCNJ2, KCNJ6, KCNMB3, KCNN3, KCNQ1OT1, KCTD12, KDR, KHDRBS3, KIF2B, KIRREL1, KIT, KLF12, KLF6, KLHL29, KLHL3, KLHL38, KLK8, KLRD1,
KRT77, KRTAP10-11, KYNU, LAMP5, LARGE1, LDLR, LDLRAD3, LHFPL6, LHPP, LIAT1, LIG1, LIG4, LIMK1, LINC00052, LINC00113, LINC00158, LINC00222, LINC00310, LINC00320, LINC00472, LINC00474, LINC00477, LINC00589, LINC02381, LINC02872,
LINC02877, LINC02915, LMCD1, LMNTD1, LMO7, LMX1B, LOC100126784, LOC100128076, LOC100130872, LOC100271832, LOC100289673, LOC153910, LOC284788, LOC285627, LOC285847, LOC286094, LOC286238, LOC340357, LOC389033, LOC643486, LOC648691, LPAR1, LRATD1, LRMDA, LRRC1,
LRRC27, LUC7L2, LURAP1L, MACROH2A1, MAEL, MAFB, MAIP1, MAN2B1, MAOA, MAP10, MAP2K3, MAP3K20, MAP4K3, MAPK10, MARCO, MATN1, MBIP, MBOAT2, MCM6, MCU, MEIS2, METTL15, MIOS, MIR1-2, MIR101-2,
MIR1200, MIR1208, MIR1231, MIR1252, MIR1296, MIR147A, MIR1913, MIR1973, MIR204, MIR2053, MIR548A2, MIR548A3, MIR548F1, MIR548Q, MIR564, MIR569, MIR585, MIR595, MIR622, MIR635, MIR675, MIR938, MIR944, MIRLET7D, MKLN1,
MKNK1, MLF1, MLIP, MLLT3, MLN, MMAB, MORF4, MPHOSPH9, MRGPRG, MRM1, MROH1, MROH9, MRPL1, MRPL46, MRPS11, MRPS33, MSI2, MSN, MTHFD2L, MTSS1, MTUS1, MUC12, MYO16, MYO18B, MYOM1,
MYRF-AS1, MYSM1, N4BP1, NANOS3, NBPF15, NCAM1, NCKIPSD, NCOA6, NCR3LG1, NDRG1, NDUFA10, NDUFB1, NEBL, NEDD4L, NEK1, NEK11, NELL2, NEMF, NEO1, NFIB, NFIC, NHLRC3, NIPAL2, NKAIN2, NKD2,
NKX3-2, NMBR, NMS, NOVA1, NOX1, NPHP3, NPHP3-AS1, NPTXR, NR2E3, NR3C1, NR3C2, NR5A2, NRCAM, NREP, NRG1, NRP1, NRP2, NRXN3, NSMAF, NSUN7, NT5C2, NT5C3B, NTRK2, NUB1, NWD1,
NYAP2, OGDH, OGFOD2, OLFM1, OPLAH, OR10A7, OR10T2, OR11H1, OSBPL5, OSTC, OTOAP1, P2RY1, P3H2, PABPC1P2, PADI1, PAICS, PANX1, PARD6B, PARVA, PAX3, PCBD1, PCDH9, PCNX2, PCOLCE2, PCSK1,
PDE6A, PDE7B, PDGFC, PDHB, PDIA6, PDLIM4, PDS5A, PDZD2, PEDS1, PELI1, PER2, PEX7, PGCKA1, PGLYRP3, PHF3, PHLDA1, PIAS1, PICSAR, PID1, PITRM1, PITX2, PKD1L1, PKDCC, PKIA, PKNOX1,
PKP2, PLA2G2C, PLA2G2E, PLA2R1, PLB1, PLCB4, PLEKHA2, PLEKHG7, PLEKHH1, PLEKHJ1, PLGRKT, PLIN3, PLXNA2, PMVK, PNPLA3, PNPLA5, POLR1D, POLR1F, POM121L1P, PON2, POTEA, POU2AF2, POU3F4, PPARGC1A, PPARGC1B,
PPDPFL, PPIAL4C, PPIAL4F, PPIAL4G, PPM1A, PPP1CC, PPP1R12B, PPP1R2, PPP1R3C, PPP2R3A, PPP3CA, PPP3CC, PPP6R3, PRIMA1, PRKAG3, PRKCE, PRKDC, PRKX, PROC, PROKR1, PROSER1, PROX1, PRPS1, PRR16, PRRX1,
PRSS27, PRSS38, PRSS58, PSAT1, PSG6, PTAR1, PTCHD4, PTK2B, PTPN4, PTPRG, PTPRJ, PTPRM, PTPRO, PTPRS, PUM2, PURG, PWWP2A, PWWP3B, QPCT, QTMAN, RAB11FIP2, RAB1A, RAB3IP, RAB7A, RACGAP1P1,
RAD23B, RAD51B, RALB, RANBP2, RAPGEF1, RAPGEF2, RAPH1, RASAL2, RASGRF1, RASGRP1, RAVER2, RBBP6, RBM26, RCC2, RCOR3, REC114, REPS2, RERG, RFC3, RFX8, RGPD8, RGS18, RHOB, RHOU, RIC8B,
RILPL1, RIMS4, RLF, RNF144A, RNF217-AS1, RNF220, RNF32-DT, RNGTT, ROR1, RPL21P44, RPL29, RPL38, RPL39L, RPS29, RPS6KC1, RSRC1, RTKN2, RTL6, RTP1, RUBCNL, RUMY4, RUNX3, RUSC2, RXRG, RYBP,
RYR3, SAA4, SALL1, SAMD4A, SANBR, SARDH, SARS1, SBNO1, SCAF11, SCARNA20, SCNN1B, SCNN1G, SCOC, SDHAF2, SEC24C, SEC31A, SEL1L3, SENP8, SERBP1, SERINC2, SERP2, SERPINA9, SETBP1, SFRP2, SFRP5,
SGK1, SH2D4A, SH3BP4, SH3GL3, SH3PXD2B, SH3TC2, SHANK1, SHCBP1L, SHISA9, SHOX2, SI, SIX2, SIX3, SIX4, SIX6, SKINT1L, SLA, SLC13A1, SLC19A4P, SLC1A1, SLC22A2, SLC22A3, SLC25A24, SLC26A3, SLC2A1,
SLC2A10, SLC2A6, SLC30A10, SLC37A1, SLC39A10, SLC45A4, SLC46A3, SLC4A4, SLC5A5, SLC60A1, SLC9A4, SLC9A8, SLITRK1, SLITRK6, SLTM, SMARCA2, SMIM3, SMIM43, SMTN, SNAI2, SNORD123, SNX13, SNX8, SOBP, SOCS1,
SOCS3, SOHLH2, SORCS1, SORCS3, SORL1, SOX1, SP110, SP9, SPAG16, SPATA17, SPATA2, SPATA31C1, SPDYA, SPP2, SPRY2, SPRY4, SPTSSA, SQOR, SRC, SRGAP1, SRGAP2, SRPK1, SRPX, ST3GAL1, ST3GAL5,
ST8SIA4, STC2, STK24, STK25, STK3, STK32C, STK39, STMN1, STOML3, STX4, STXBP5, SUGCT, SULT1B1, SUPT3H, SYBU, SYK, SYNRG, SYT2, SYT4, SYTL2, TAB2, TAFA5, TAOK3, TAT, TBL1XR1,
TBX15, TBX18, TCF7L2, TECTB, TEKT3, TENM2, TES, TEX15, TFCP2L1, TFF2, TFF3, TGDS, TGFBI, TGFBR2, TGIF1, TGOLN2, THADA, TIAM2, TICAM2, TIGD2, TIMP4, TIPARP, TLCD2, TLE1, TLL1,
TMEM138, TMEM170B, TMEM207, TMEM250, TMEM268, TMPRSS5, TMSB4XP8, TMTC1, TMTC3, TNC, TNFRSF13B, TNFSF13B, TNS3, TOM1L1, TOX, TOX2, TOX3, TP53BP2, TP63, TPD52, TPRA1, TRDN, TRERF1, TRIB1, TRIM42,
TRIM43B, TRMT10C, TRMT11, TRPC1, TRPS1, TSEN2, TSPAN5, TSPYL2, TTC12, TTC32, TTC39B, TTC7B, TULP4, TUT4, TXNRD3, UBASH3A, UBASH3B, UBE2E1, UBE2E2, UBE2NL, UBE2T, UBL3, UBR2, UCK2, UFC1,
ULK4, UMODL1-AS1, URB2, URM1, USP13, USP30, USP39, USP46, VAMP8, VAPA, VAV2, VCF1, VPS35, VPS37D, VPS8, WAC, WDFY3-AS2, WDHD1, WHRN, WIPF1, WLS, WNK2, WNT7B, WSB1, WWC1,
XPR1, YPEL1, YPEL5, YWHAQ, ZBTB18, ZC3H7B, ZDHHC17, ZDHHC18, ZEB2, ZFP36L2, ZFYVE26, ZHX2, ZMAT3, ZMYND8, ZNF133, ZNF333, ZNF341, ZNF385B, ZNF438, ZNF462, ZNF474, ZNF608, ZNF615, ZNF639, ZNF648,
ZNF667, ZNF674, ZNF703, ZNF791, ZNF804A, ZWINT

Gene set: NR3C1-21868756-MCF10A-HUMAN
Study: PMID:21868756
